regulation of bone resorption
Sus scrofa, Gene Ontology annotations

Any process that modulates the frequency, rate or extent of bone tissue loss (resorption).

Identifier: GO:0045124
Parent terms: is a regulation of bone remodeling
Regulates: regulates bone resorption
Child terms with annotated genes: negative regulation of bone resorption (5); positive regulation of bone resorption (8)
Aspect: biological process
Evidence codes: IBA biological aspect of ancestor; IEA electronic annotation

Genes annotated directly (3):
- SIGLEC15 (sialic acid binding Ig like lectin 15): involved in, IBA
- PDK4 (pyruvate dehydrogenase kinase 4): involved in, IEA
- S1PR1 (sphingosine-1-phosphate receptor 1): involved in, IEA

Further genes annotated to more specific terms (13):
CARTPT, DCSTAMP, DUSP18, GPR137B, INPP5D, ITGB1, MC4R, PLEKHM1, RUFY4, SYK, TNFRSF11A, TNFSF11, UBASH3B
